Organism: Homo sapiens
Source: Human Phenotype Ontology gene annotations

Genes with this phenotype in their diseases (33):
- ADA (adenosine deaminase): severe combined immunodeficiency, autosomal recessive, T cell-negative, B cell-negative, NK cell-negative, due to adenosine deaminase deficiency (OMIM:102700)
- AIRE (autoimmune regulator): autoimmune polyendocrine syndrome type 1 (OMIM:240300, 14/15)
- ARPC5 (actin related protein 2/3 complex subunit 5): immunodeficiency 113 with autoimmunity and autoinflammation (OMIM:620565, 1/2)
- BTD (biotinidase): Biotinidase deficiency (ORPHA:79241, occasional)
- CIITA (class II major histocompatibility complex transactivator): Immunodeficiency by defective expression of MHC class II (ORPHA:572, frequent); MHC class II deficiency (OMIM:209920)
- DCLRE1C (DNA cross-link repair 1C): Omenn syndrome (OMIM:603554)
- DEF6 (DEF6 guanine nucleotide exchange factor): immunodeficiency 87 and autoimmunity (OMIM:619573, 2/2)
- DOCK8 (dedicator of cytokinesis 8): combined immunodeficiency due to DOCK8 deficiency (OMIM:243700)
- EPG5 (ectopic P-granules 5 autophagy tethering factor): Vici syndrome (OMIM:242840)
- FLT3LG (fms related receptor tyrosine kinase 3 ligand): immunodeficiency 125 (OMIM:620926, 3/3)
- GATA2 (GATA binding protein 2): monocytopenia with susceptibility to infections (OMIM:614172)
- IL12A (interleukin 12A): Primary biliary cholangitis (ORPHA:186, frequent)
- IL12RB1 (interleukin 12 receptor subunit beta 1): Primary biliary cholangitis (ORPHA:186, frequent)
- IL2RA (interleukin 2 receptor subunit alpha): immunodeficiency due to CD25 deficiency (OMIM:606367, 1/1)
- IL2RG (interleukin 2 receptor subunit gamma): T-B+ severe combined immunodeficiency due to gamma chain deficiency (OMIM:300400)
- IRF5 (interferon regulatory factor 5): Primary biliary cholangitis (ORPHA:186, frequent)
- ITGAV (integrin subunit alpha V): immune dysregulation, neurodevelopmental defects, and colitis (OMIM:621375, 2/2)
- KNSTRN (kinetochore localized astrin (SPAG5) binding protein): Combined immunodeficiency with facio-oculo-skeletal anomalies (ORPHA:221139, frequent)
- MMEL1 (membrane metalloendopeptidase like 1): Primary biliary cholangitis (ORPHA:186, frequent)
- PGM3 (phosphoglucomutase 3): PGM3-CDG (ORPHA:443811, occasional)
- PIK3CD (phosphatidylinositol-4,5-bisphosphate 3-kinase catalytic subunit delta): Combined immunodeficiency with facio-oculo-skeletal anomalies (ORPHA:221139, frequent)
- POU2AF1 (POU class 2 homeobox associating factor 1): Primary biliary cholangitis (ORPHA:186, frequent)
- RAG1 (recombination activating 1): T-B-NK+  severe combined immunodeficiency due to complete RAG1/2 deficiency (ORPHA:331206, frequent); Omenn syndrome (OMIM:603554)
- RAG2 (recombination activating 2): T-B-NK+  severe combined immunodeficiency due to complete RAG1/2 deficiency (ORPHA:331206, frequent); Omenn syndrome (OMIM:603554)
- RFX5 (regulatory factor X5): Immunodeficiency by defective expression of MHC class II (ORPHA:572, frequent)
- RFXANK (regulatory factor X associated ankyrin containing protein): Immunodeficiency by defective expression of MHC class II (ORPHA:572, frequent)
- RFXAP (regulatory factor X associated protein): Immunodeficiency by defective expression of MHC class II (ORPHA:572, frequent)
- SPIB (Spi-B transcription factor): Primary biliary cholangitis (ORPHA:186, frequent)
- STAT3 (signal transducer and activator of transcription 3): hyper-IgE recurrent infection syndrome 1, autosomal dominant (OMIM:147060)
- STK4 (serine/threonine kinase 4): combined immunodeficiency due to STK4 deficiency (OMIM:614868)
- TNFSF15 (TNF superfamily member 15): Primary biliary cholangitis (ORPHA:186, frequent)
- TNPO3 (transportin 3): Primary biliary cholangitis (ORPHA:186, frequent)
- TYK2 (tyrosine kinase 2): immunodeficiency 35 (OMIM:611521)

Genes in whose patients this phenotype was looked for and not seen (1):
- IKZF1 (IKAROS family zinc finger 1): pancytopenia due to IKZF1 mutations (OMIM:616873, 0/11)

Further genes annotated to more specific terms (77):
AMOTL1 SREBF1 AP3B1 TRAC GCLC STAT1 HMOX1 CARMIL2 CTLA4 LCK FOXN1 CLCA4 ITPR3 WDR1 CEACAM6 HFE CD40LG ITGB2 TFRC NR3C1 MAN2B2 COPZ1 SLC9A3 SLC6A14 BRAF
GSTM3 NFKBIA DCTN4 IKBKG EDNRA IKZF2 CEACAM3 SP110 SLC39A4 SLC26A9 CD3G TLR8 CYBA USP48 MVK IL7R IL17RC CLEC7A MAP3K14 PIK3R1 TP53 IL6ST CYBB NCF2 CD3E
GJB2 MIF CD247 KCNN4 CORO1A CFTR CD3D CARD9 ATRX IL17RA TGFB1 STX1A NCF1 TRAF3IP2 SLC11A1 CDH23 SERPINA1 ZNF341 RORC GJB6 DOCK2 USP8 IKBKB JAK3 ZAP70
IL17F ZBTB24

Phenotype: Recurrent fungal infections
Increased susceptibility to fungal infections as manifested by multiple episodes of fungal infection.
Identifier: HP:0002841
Parent terms: is a Recurrent infections; is a Unusual fungal infection
Child terms with annotated genes: Recurrent Aspergillus infection (24); Recurrent Candida infection (20); Recurrent cutaneous fungal infections (68)
